PMC5260963 F4
Homo sapiens, Enrichr library PFOCR Pathways 2023

Study: PMC5260963
Set type: genes read from a pathway figure of a published paper
Resource: https://pfocr.wikipathways.org/

Genes (30):
- ALG13 (ALG13 UDP-N-acetylglucosaminyltransferase subunit)
- ARHGEF11 (Rho guanine nucleotide exchange factor 11)
- ARSL (arylsulfatase L)
- BCL2 (BCL2 apoptosis regulator)
- C4A (complement C4A (Chido/Rodgers blood group))
- C4B (complement C4B (Chido/Rodgers blood group))
- CD4 (CD4 molecule)
- DHFR (dihydrofolate reductase)
- ENAH (ENAH actin regulator)
- ERAP2 (endoplasmic reticulum aminopeptidase 2)
- ERBB2 (erb-b2 receptor tyrosine kinase 2)
- F10 (coagulation factor X)
- FOLH1 (folate hydrolase 1)
- GALNT1 (polypeptide N-acetylgalactosaminyltransferase 1)
- ISG15 (ISG15 ubiquitin like modifier)
- LGALS3 (galectin 3)
- LMOD1 (leiomodin 1)
- MAGI1 (membrane associated guanylate kinase, WW and PDZ domain containing 1)
- MB (myoglobin)
- MBL2 (mannose binding lectin 2)
- MCM4 (minichromosome maintenance complex component 4)
- MYBPC2 (myosin binding protein C2)
- MYL10 (myosin light chain 10)
- MYOM2 (myomesin 2)
- NCF1 (neutrophil cytosolic factor 1)
- STMN2 (stathmin 2)
- TFPI (tissue factor pathway inhibitor)
- TMPRSS6 (transmembrane serine protease 6)
- VCAN (versican)
- VRK2 (VRK serine/threonine kinase 2)
